LMNB1
Homo sapiens, miEAA, miRTarBase mature

microRNAs (77):
- hsa-miR-6737-3p
- hsa-miR-1304-5p
- hsa-miR-3065-3p
- hsa-miR-192-5p
- hsa-miR-5581-5p
- hsa-miR-3667-5p
- hsa-miR-4482-3p
- hsa-miR-4724-5p
- hsa-miR-1301-3p
- hsa-miR-124-3p
- hsa-miR-520d-5p
- hsa-miR-6083
- hsa-miR-190a-3p
- hsa-miR-30a-3p
- hsa-miR-3928-3p
- hsa-miR-200b-3p
- hsa-miR-5186
- hsa-miR-651-3p
- hsa-miR-154-5p
- hsa-miR-600
- hsa-miR-3613-3p
- hsa-miR-138-2-3p
- hsa-miR-6889-3p
- hsa-miR-5047
- hsa-miR-889-3p
- hsa-miR-215-5p
- hsa-miR-8086
- hsa-miR-7157-3p
- hsa-miR-101-3p
- hsa-miR-23a-3p
- hsa-miR-10b-3p
- hsa-miR-26b-5p
- hsa-miR-4297
- hsa-miR-4766-5p
- hsa-miR-4660
- hsa-miR-4529-5p
- hsa-miR-320a-3p
- hsa-miR-449c-3p
- hsa-miR-548c-3p
- hsa-miR-4689
- hsa-miR-3123
- hsa-miR-4709-3p
- hsa-miR-23b-3p
- hsa-miR-6516-5p
- hsa-miR-429
- hsa-miR-3915
- hsa-miR-30d-3p
- hsa-miR-23c
- hsa-miR-15a-3p
- hsa-miR-1-3p
- hsa-miR-128-3p
- hsa-miR-200c-3p
- hsa-miR-218-5p
- hsa-miR-513c-3p
- hsa-miR-4778-5p
- hsa-miR-193b-3p
- hsa-miR-4753-5p
- hsa-miR-8055
- hsa-miR-524-5p
- hsa-miR-636
- hsa-miR-3163
- hsa-miR-3606-3p
- hsa-miR-6858-5p
- hsa-miR-484
- hsa-miR-7156-3p
- hsa-miR-513a-3p
- hsa-miR-1248
- hsa-miR-3919
- hsa-miR-4282
- hsa-miR-5008-3p
- hsa-miR-1224-5p
- hsa-miR-5011-5p
- hsa-miR-130a-5p
- hsa-miR-373-3p
- hsa-miR-7159-3p
- hsa-miR-506-3p
- hsa-miR-30e-3p
